# RARB (retinoic acid receptor beta)

Organism: Homo sapiens
Source: ChEA3 tissue library, lung
Content: genes co-expressed with the factor in samples of this tissue

Co-expressed genes (300):
DACT2, TRIM31, USH1C, C11orf86, RP11-35N6.6, HAVCR1, BAAT, SLC5A11, RTN4RL2, F13B, HCN2, CIDEC, GGT1, TM4SF20, HPD, TSKU, NHERF4, SLC23A1, GLDC, ANXA4, IGF1R, FSTL3, LHX8, FXYD2, TMOD3,
PLCD3, HNF4A, ALPI, GLTPD2, GPX2, SCARB1, CMIP, F7, RSPO3, HAO1, MAFK, VTN, PDZK1, TEKTIP1, C2orf72, SRC, SERPINA6, AL135787.1, RP11-407N17.3, CDH17, MID1, FYTTD1P1, MMP24, BIRC7, IL18,
RP5-862P8.2, CARD14, MAT1A, AKR1B10, PGD, NKAIN4, EFNA2, ATP2A2, CHST13, UGT1A6, MISP, HNF1A, SNORC, SLC17A1, GABRB3, CSGALNACT1, RHPN2, CRYBG2, SEMA4G, CH507-42P11.8, MYO1E, TM4SF4, KCTD15, MFSD12, MYRF,
SGK2, PKDCC, MYO1A, BAMBI, GGT8P, COL4A4, TMEM37, CYP24A1, PDE3A, SLC7A5, ROBO1, SPDYE14, GUCA2A, ACTN4, UGDH, RDH12, KRT8, PDLIM5, FA2H, SLC51B, FLNB, DOK4, ST6GAL2, PON2, ERICH4,
CA12, PIGCP1, PTGR1, AKR1C3, FADS2B, DNMT3B, ART1, CDR2L, RHOV, KIF21A, AC243734.1, RNF103, A1CF, HHIPL2, ARSL, VWA7, USP9X, SDSL, ZNRF3, ERICH5, TM4SF5, SEC16B, POF1B, TLCD4, NCAPD2P1,
GLI1, SLC7A7, EPS8L3, BCAS1, GRAMD1A, LGR4, FBXO17, ROCK2, KIAA0319, SOCS6, MPC1L, GSTP1, APOA1, MPDZ, KCNJ16, BCO1, SLC22A5, DAPK1, NPY4R, PTPN9, HSPB1, FGFR4, JADE3, PDXK, HEXIM1,
AKR1C4, SIPA1L3, KIF12, SIN3A, PTPRJ, ENTPD2, KRT18, TBX18, RP11-241F15.9, RHCG, DCDC2, IGF2BP1, ALDH1A1, TNFAIP1, EGLN1, GLP2R, MUC13, OR51G2, GALNT1, TGFB2, TNS3, RP11-736N17.11, EHBP1, RP11-356M20.1, SLC16A4,
ALDH3B1, ULK1, SAMD11, NPY4R2, CLPX, TM4SF1, RP11-496I2.5, ANO3, TKT, SLC17A3, AC005559.3, GUCA2B, PAQR9, CTPS2, SLC26A1, BBS4, TSPAN7, TOP2B, WDR72, GABRA5, DNAJC22, FSCN2, PTPRD, PCDHA12, GLIS3,
EPB41L1, PPP2R2C, PECR, SHTN1, SMO, GSR, RP11-501C14.7, OPN3, PDZD8, TJP1, NQO1, GOLGA8T, TRIM16, PRDM11, G6PD, BCAN, KAAG1, SLC22A3, GULP1, RP11-69L16.6, SULT1A4, HOXA13, CTC-461H2.2, AADAC, IDH1,
IL22RA1, AGMO, LRP6, ARPP19, SRXN1, DTX2, BICC1, SMARCA1, CYP2S1, CYP4F12, MCU, EDN1, MAPK6, IER5L, RP11-419L9.1, RP3-407E4.2, KLHDC7A, LANCL1, CEP290, PFKP, CHP1, PRYP3, ZNF711, NUAK2, CDC42EP4,
F5, RFX7, LA16C-4G1.4, GPT, CYP4F3, RDX, ADRA1B, CPLX2, LPGAT1, ASB9, B4GALNT1, AC114812.5, PAQR5, PRR15, F2, FAM81A, URI1, GAS2, TBC1D5, TMEM184A, RP11-241F15.7, AC027612.4, F2RL1, DUSP16, BLVRB,
NCOA3, SLC16A5, RAB15, VPS54, SLCO1B3, HSPG2, HYAL1, TMEM82, RHOF, APPL2, PHKA2, GCNT3, ZNF609, RIMKLB, C5, MTCL1, GPR20, UGT1A2P, SLC41A2, MTMR11, RP11-357E16.1, ENAH, PARD3, PHLPP1, GABRE
